GO term: tRNA pseudouridine(38/39) synthase activity
Species: Schizosaccharomyces pombe
Database: Gene Ontology annotations
Description: Catalysis of the reaction: uridine(38/39) in tRNA = pseudouridine(38/39) in tRNA. Modifies uridine(38) and/or uridine(39) in tRNA.
Identifier: GO:0160154
Parent terms: is a tRNA pseudouridine synthase activity
Aspect: molecular function
Evidence codes: ISO sequence orthology

Genes annotated directly (1):
- deg1 (tRNA-pseudouridine synthase): enables, ISO
